Organism: Mus musculus
Source: Enrichr library MGI Mammalian Phenotype 2017
Set type: genes associated with a phenotype

Genes (11):
Araf, Wnt5a, Plg, Gdf11, Plau, Runx1t1, Sall4, Pcsk5, TP63, Raph1, Hoxa13

Gene set: MP:0000492 abnormal rectum morphology
